Organism: Mus musculus
Source: miEAA, GO Annotations indirect mature

microRNAs (1):
mmu-miR-181b-5p

microRNA set: regulation of serotonin biosynthetic process (GO:1905627)
